# PMC10330983-ab-22-0432-Supplementary-Table-9.pdf-161-DAPK1 DAPK1

Organism: Homo sapiens
Source: Enrichr library Rummagene kinases
Set type: gene sets mined from supplementary tables of open-access papers
Resource: https://rummagene.com/

Genes (14):
- DCLK1 (doublecortin like kinase 1)
- DCAF8 (DDB1 and CUL4 associated factor 8)
- DLC1 (DLC1 Rho GTPase activating protein)
- DDIT4L (DNA damage inducible transcript 4 like)
- DISC1 (DISC1 scaffold protein)
- DGKK (diacylglycerol kinase kappa)
- DEF8 (differentially expressed in FDCP 8 homolog)
- DHRS7B (dehydrogenase/reductase 7B)
- DCC (DCC netrin 1 receptor)
- DIAPH2 (diaphanous related formin 2)
- DIP2C (DIP2 acetate--CoA ligase C (putative))
- DIS3 (DIS3 exosome endoribonuclease and 3'-5' exoribonuclease)
- DENND1B (DENN domain containing 1B)
- DDX17 (DEAD-box helicase 17)

Study: PMC10330983
